autosomal recessive amelia
Homo sapiens, GenCC gene-disease validity submissions

Identifier: MONDO:0011054

Genes (1):
- TBX4 (T-box transcription factor 4): moderate (autosomal recessive, Ambry Genetics); strong (semidominant, PanelApp Australia) PMID:31761294; limited (autosomal recessive, G2P) PMID:31761294
